PTK1 (Saccharomyces cerevisiae): relations recorded in curated interaction databases

PTK1 interacts with ART5 (IntAct) [PMID 17559233]; ATG13 (IntAct) [PMID 17559233]; CCT2 (IntAct/BioGRID) [PMID 20489023]; CCT3 (IntAct/BioGRID) [PMID 20489023]; CDC25 (IntAct) [PMID 17559233]; CDH1 (IntAct) [PMID 17559233]; HLR1 (IntAct) [PMID 17559233]; LRE1 (IntAct) [PMID 17559233]; LSP1 (IntAct) [PMID 17559233]; MAF1 (IntAct) [PMID 17559233]; MCM10 (IntAct) [PMID 17559233]; MHP1 (IntAct) [PMID 17559233]; MKS1 (IntAct) [PMID 17559233]; NPR1 (IntAct) [PMID 17559233]; PEF1 (IntAct) [PMID 17559233]; PTK2 (IntAct) [PMID 17559233]; RAI1 (IntAct) [PMID 17559233]; RBL2 (IntAct) [PMID 17559233]; RCN2 (IntAct) [PMID 17559233]; ROD1 (IntAct) [PMID 17559233]; RPS3 (IntAct) [PMID 17559233]; SAP1 (IntAct) [PMID 17559233]; SLX4 (IntAct) [PMID 17559233]; SND1 (IntAct) [PMID 17559233]; SNT1 (IntAct) [PMID 17559233].
PTK1 interacts with SSA1 (IntAct) [PMID 17559233]; SSA2 (IntAct) [PMID 17559233]; SYT1 (IntAct) [PMID 17559233]; UTP6 (IntAct) [PMID 17559233]; XBP1 (IntAct) [PMID 17559233]; XRN1 (IntAct/BioGRID) [PMID 20489023].